Organism: Mus musculus
Source: Enrichr library MGI Mammalian Phenotype Level 4 2024
Set type: genes associated with a phenotype
Resource: http://www.informatics.jax.org/

Genes (13):
- Chrd (chordin)
- Dlx5 (distal-less homeobox 5)
- Dlx6 (distal-less homeobox 6)
- Eya1 (EYA transcriptional coactivator and phosphatase 1)
- Fgfr1 (fibroblast growth factor receptor 1)
- Foxc2 (forkhead box C2)
- Gja1 (gap junction protein, alpha 1)
- Gsc (goosecoid homeobox)
- Tbx1 (T-box 1)
- Osr2 (odd-skipped related 2)
- Pax9 (paired box 9)
- Pitx1 (paired-like homeodomain transcription factor 1)
- Rspo2 (R-spondin 2)

Set: Decreased Tympanic Ring Size MP:0006020
